Tobacco mosaic virus strain tomato/L: curated Gene Ontology annotations
Source: UniProt-GOA
Evidence codes: IDA direct assay; IPI physical interaction; NAS non-traceable author statement

protein binding (molecular function, GO:0005515)
- P03587 (Replicase large subunit): enables, IPI with UniProtKB:A7M6E7 PMID:17699618
- MP (Movement protein): enables, IPI with UniProtKB:A0A0S4IJL0 PMID:23148080

host cell plasmodesma (cellular component, GO:0044219)
- MP: located in, NAS PMID:15290376; located in, IDA PMID:23148080

host cytoskeleton (cellular component, GO:0044163)
- MP: located in, NAS PMID:15290376

viral replication complex (cellular component, GO:0019034)
- MP: located in, IDA PMID:23148080
